Gene set: HP_ABNORMAL_GAMMA_DELTA_T_CELL_PROPORTION
Species: Homo sapiens
Database: MSigDB 2026.2.Hs, Human Phenotype Ontology
Description: Abnormal gamma-delta T cell proportion. Abnormal increase or decrease of TCR gamma/delta positive T cells, measured as percentage of total CD3+ T cells in the blood, compared to a reference range for a given sex and age-group. [https://orcid.org/0000-0001-7941-2961, PMID:22420532]
Exact source: HP:0500269

Members (6):
- RAG1 (recombination activating 1)
- LAT (linker for activation of T cells)
- LIG1 (DNA ligase 1)
- COPG1 (coat protein complex I subunit gamma 1)
- PSMB9 (proteasome 20S subunit beta 9)
- MAP3K14 (mitogen-activated protein kinase kinase kinase 14)
